Organism: Rattus norvegicus
Source: Gene Ontology annotations
Aspect: molecular function
Evidence codes: IBA biological aspect of ancestor; ISO sequence orthology

Genes annotated directly (3):
- Vdr (vitamin D receptor): contributes to, IBA; ISO
- Tcf3 (transcription factor 3): enables, ISO
- Rxra (retinoid X receptor alpha): contributes to, ISO

GO term: vitamin D response element binding
Binding to a vitamin D response element (VDRE), a short sequence with dyad symmetry found in the promoters of some of the cellular immediate-early genes, regulated by serum.
Identifier: GO:0070644
Synonyms: VDRE binding
Parent terms: is a RNA polymerase II cis-regulatory region sequence-specific DNA binding
